# CCNE1 (cyclin E1)

Organism: Homo sapiens
Source: TransmiR v3, ChIP-seq

Level 1: binding at a predicted promoter (5):
hsa-mir-10396b, hsa-mir-12136, hsa-mir-663a, hsa-mir-6724-2, hsa-mir-6724-4

Level 2: binding at a promoter supported by high-throughput data (1):
hsa-mir-4485
